Organism: Danio rerio
Source: FishEnrichr library GO Cellular Component 2018
Set type: genes annotated to a Gene Ontology cellular component

Genes (41):
acaa1, acox1, acox3, acoxl, agxta, agxtb, cat, crata, cratb, crot, dnm1a, dnm1b, dnm1l, dnm2a, dnm3a, ehhadh, ephx2, far1, fis1, gstk1, gstk2, gstk4, hacl1, hao1, hao2,
mffa, mffb, mul2, nudt12, nudt17, pecr, pik3c3, pipox, pmvk, prdx5, si:dkey-40m6, si:dkey-97m3, szt2, tysnd1, uraha, zgc:154046

Set: microbody (GO:0042579)
